Cycling CL0008024
Homo sapiens, Enrichr library Azimuth Cell Types 2021

Set type: marker genes of a cell type
Resource: https://azimuth.hubmapconsortium.org/

Genes (10):
- BIRC5 (baculoviral IAP repeat containing 5)
- CCNB2 (cyclin B2)
- CDC20 (cell division cycle 20)
- CDCA3 (cell division cycle associated 3)
- CDK1 (cyclin dependent kinase 1)
- CDKN3 (cyclin dependent kinase inhibitor 3)
- MKI67 (marker of proliferation Ki-67)
- PBK (PDZ binding kinase)
- TOP2A (DNA topoisomerase II alpha)
- UBE2C (ubiquitin conjugating enzyme E2 C)
